Organism: Rattus norvegicus
Source: Gene Ontology annotations
Aspect: cellular component
Evidence codes: ISO sequence orthology

Genes annotated directly (3):
- Sec31b (SEC31 homolog B, COPII component): part of, ISO
- Sec31a (SEC31 homolog A, COPII component): part of, ISO
- Tf (transferrin): part of, ISO

Further genes annotated to more specific terms (58):
AC105531.1, Aftph, Ap1b1, Ap1g1, Ap1g2, Ap1m1, Ap1m2, Ap1s1, Ap1s2, Ap1s3, Ap2a1, Ap2a2, Ap2b1, Ap2m1, Ap2s1, Arcn1, Btbd8, Cideb, Clba1, Clta, Cltb, Cltc, Copa, Copb1, Copb2,
Cope, Copg1, Copg2, Copz1, Copz2, Dipk2a, Epn1, Epn2, Epn3, Eps15, Klhl12, Mycbpap, Necap1, Necap2, Pdcd6, Pef1, Sar1a, Sar1b, Scyl1, Sec13, Sec23a, Sec23b, Sec24a, Sec24b, Sec24c,
Sec24d, Sgip1, Slc18a3, Ston1, Ston2, Synrg, Tbc1d5, Tmed3

GO term: vesicle coat
A membrane coat found on a coated vesicle.
Identifier: GO:0030120
Parent terms: is a membrane coat; part of coated vesicle membrane
Child terms with annotated genes: clathrin vesicle coat (33); COPI vesicle coat (12); COPII vesicle coat (14)
